GO term: signaling receptor activity
Species: Aspergillus nidulans FGSC A4
Database: Gene Ontology annotations
Description: Receiving a signal and transmitting it in the cell to initiate a change in cell activity. A signal is a physical entity or change in state that is used to transfer information in order to trigger a response.
Identifier: GO:0038023
Synonyms: receptor activity involved in signal transduction; signalling receptor activity
Parent terms: is a molecular transducer activity
Child terms with annotated genes: peptide receptor activity (2); transmembrane signaling receptor activity (16); photoreceptor activity (1)
Aspect: molecular function
Evidence codes: IBA biological aspect of ancestor

Genes annotated directly (3):
- ANIA_10630 (hemolysin III family protein): enables, IBA
- ANIA_05151 (protein gprP): enables, IBA
- ANIA_04932 (PAQR-type receptor gprO): enables, IBA

Further genes annotated to more specific terms (17):
ANIA_01515 ANIA_03530 ANIA_03773 ANIA_03820 ANIA_04674 ANIA_05660 ANIA_06927 ANIA_07041 ANIA_07536 ANIA_08262 ANIA_09199 fphA gprC gprD preA preB tcsB
